SIX5 (SIX homeobox 5)
Homo sapiens, ChEA3 tissue library, endocrine glands

Content: genes co-expressed with the factor in samples of this tissue

Co-expressed genes (300):
ZNRF1, RP11-949J7.8, PRR12, PBX2, EEF1D, RING1, ASMTL, RUSF1, PHC1, SGSM2, ABHD14B, FAM231D, MYG1, FAM181A, DCST2, SUPT5H, PATZ1, RAB11B, BET1L, VWA1, NKX2-1, PRSS8, ZFTA, RHOBTB2, CHMP6,
JAG2, SSH3, NRBP2, SFTA3, TNFSF13, ZNF428, DYNC2I2, PICK1, TCP10L, D2HGDH, UBTF, MBD6, KRTDAP, PPARD, MTA1, PPP1R16A, CTDNEP1, CR392000.1, SPATA20, CDK3, CAMTA2, ZNF32, CNKSR1, TPD52, CLDN3,
BAHCC1, SELENON, LRRC75B, SMPDL3B, RAB43, NOXA1, MXD4, RTN4RL2, KRTAP5-10, PTMA, PHF1, AC078899.4, ARHGEF19, LMNTD2, GSDMD, IGFBP7, AKT1, OS9, SLC22A17, IRF2BP2, NUDT14, CLIC3, TLE5, LTBP3, EPHB6,
RAB25, RXRB, SH2B1, HNRNPUL2, TAF6L, PRR29, FAM157A, NCK2, CCDC183, LTBP4, SLC38A10, RPL39P40, NEURL4, DTX3, WDR6, ADIRF, GALNT12, AP1G2, PIGQ, LRCH4, CDK5RAP3, ABCA2, ZNF579, TMEM9B, AC241585.1,
RHPN1, STUB1, CAMSAP3, IK, MSL1, TK2, ZMIZ2, EPS8L1, E4F1, PCBP4, RP11-274B21.12, ZNF865, EML3, ZNF219, STRCP1, THTPA, DUOXA1, USP20, TCTA, CRIP2, RAI2, VWA7, RP4-798A17.5, ENKD1, SORBS3,
ZNF205, ABHD12, ORMDL3, DDAH2, SART1, USF2, MMP15, BRD3OS, DRC11, SLC25A29, SIGIRR, HLA-J, DIPK1B, RGS5, RCC1L, NUPR2, RP11-562I5.1, FAM86C1P, PPP1R9B, XXCOS-LUCA11.5, CD81, TMEM259, ATN1, DNAJB2, RNF224,
GJB5, GRINA, B3GNT9, TMEM125, NHERF2, BMP7, MAPK15, VSIG2, INO80E, KRT86, ATXN7L3, AC255361.1, CACNA1I, RPL23AP42, LHPP, CCHCR1, SCRN2, HIRA, MARCKSL1, RPL9P29, ST6GALNAC6, HDAC7, AGPAT1, RPL30, SEPTIN2,
CTA-246H3.8, DLGAP4, MAP3K11, TMEM141, PARP10, MKNK2, TJP3, HDAC1, F11R, PNPLA7, ENDOU, BCAM, TMEM98, LDB1, PEX6, SSBP4, ABHD17A, RPS21, ACBD4, ABO, SCX, RP4-669P10.19, C5orf67, DOC2GP, TPT1,
LEMD2, GSTM2, ECRG4, GNL1, ARL6IP4, NPIPA1, TARDBP, AP1M2, NUP210P3, PRSS16, PLVAP, MC1R, TMEM129, MSH5-SAPCD1, ACAA1, TMEM243, ANO7L1, NUMA1, ZMIZ1, IL17RC, RGL3, EMC10, EMD, MAN2A2, OR7E102P,
MUC3A, SPINT2, F8A1, CCNI, SLC35E2B, FHIP2B, SNRNP70, RALY, ATXN7L3B, ALKAL1, S100A13, PRKCSH, CROCC, TMEM128, PGAP3, UBA7, OGFR, FHIP1B, ESAM, BCL7C, ABHD16A, RGS14, AGAP9, GTPBP6, C16orf46,
MDC1, CLDN7, XPC, PYGO2, C6orf47, DUS1L, CLUHP3, FOXP4, SH3GLB2, CTBP1, LRCOL1, SPACA5, SALL2, DNASE1L1, PLCH2, ISLR, C16orf89, SF1, SOX9, KRT18P13, GGT7, OVOL1, WFDC2, ZNF575, EFEMP2,
ARVCF, TNK2, DENND6B, EIF3C, RP5-966M1.6, GAPDHS, PPIC, GPR108, CIRBP, RP11-419C5.2, GFOD3P, CHST1, RP11-250H24.2, CRTC1, ZNF337, LENG8, S100A1, FAM174B, AHCY, CYP4F24P, ALS2CL, TAF1C, SDF4, SLC16A8, RECQL5
